Factor: Myod1 (myogenic differentiation 1)
Species: Mus musculus
Database: ChIP-Atlas target genes
Method: ChIP-seq peaks within 1 kb of the transcription start site, averaged over public experiments; at most 1,000 genes are listed

Genes ranked by mean peak score (1000):
Slc9a9 Rapsn Arhgef2 Rtkn Mafa Bet1 Rusc1 Macrod1 Sema6c Tmed4 Rtn2 Mamstr Hes6 Tmem120b Zfp869 Srsf2 Mfsd11 Klhl31 Xndc1 Rnf121 Tpcn1 Drc10 Slf2 Plec Mettl22
Coro6 Angptl2 Bloc1s1 Dnal1 Cbx5 Cdc42ep3 Nol4 Zmym4 Rhobtb1 Abracl Pbxip1 Ttll7 Akap9 Tpm2 Zfp3 Map3k7cl Exosc9 Eml2 Jsrp1 Neil1 Abr Ttc9 Ado Tigar Smim5
Pla2r1 E2f3 Stac3 Chrna1 Castor2 Nwd1 Rimbp3 Agpat5 Tppp3 Gatm Tuba4a Ccn4 Lrrfip1 Tas1r1 Nol9 Ccdc126 Ank1 Jmjd1c Camk2a Wdr47 Lrrc30 Paxx Cd63 Cacng1 Dusp3
Fer Chrng Sulf1 Slc44a2 Ccdc141 Celf2 Fitm1 Pcyox1l Pcx Dusp13 Dmpk Cpap Srebf2 Lrba Ccdc134 Pgs1 Atf4 Cd82 Adam19 Ankrd1 Mef2a Mlycd Chrdl2 Trim55 Plekhb1
Xrcc1 Pinlyp Stc2 Rsad2 Ablim2 Pla2g15 Mrgpre Rxrg Stxbp5 Mymx Fdft1 Dclre1c Tpst2 Musk Smim13 Patl1 Slc2a4 Gm14092 Fam98a Tacc1 Txnrd1 2310022A10Rik Mef2c Eya2 Rragd
Btbd17 Gar1 Npepps Tmem191 Psat1 Oxsm Ngly1 Gss Hspa12a Ipo4 Synpo2l Ppp4r2 Agtrap Ppp3ca Ssx2ip Plpp7 Gzf1 Adgrg3 Ppard Zbtb12 Osbpl8 Esyt1 Sh3bgr Nexn Zbtb18
Capn1 Kdm4c Nsg2 Zfp605 Tph2 Nob1 Abcg2 Deptor Zdbf2 Napb Ttc7 Arhgef9 Hspb1 Atosb Acta1 Ssbp2 Tmcc3 Ift22 Rap2b Naca Pou4f1 Plxna2 Xirp1 Cdk20 Mrpl45
Zfp938 Mks1 Prkn Pacrg Stag1 Ddr1 Urod Hectd3 Des Tnnt1 Nol3 Lama2 Snrpa BC024978 Ttn Lyrm4 Fars2 Zfp367 Ston2 Nop14 Grk4 Oasl1 Arfgef1 Ints9 Hmbox1
Akap13 Hmgn2 Chrnd Foxn2 Mrln Pvalb Arhgap24 Rrp15 Cystm1 Dnajb12 Evi2a Evi2 Trim16 C1galt1 Akap19 Pakap Cdh15 Ost4 Edem2 Uso1 G3bp2 Prkar1a Pdia5 Tgfbrap1 AI597479
Klhl40 Cmbl Gspt1 Ndufaf3 Tmem119 Asmt Arl4a Disp2 1700013G24Rik Obsl1 Inha Hdac11 Kremen2 Dmp1 Krtap1-5 Clcn3 Slc25a32 Dcaf13 Lzts2 Irak1bp1 A930018P22Rik Rasgrp3 Ccdc9b Boll Med27
Myo10 Mfng Mypn Serinc2 Kif26b Hspa4l Erln Rpe Arhgap39 Acat1 Tmem129 Azin1 Mtfr1l Lims1 Nxn Smim11 Paxip1 B3galt4 Jtb Syne1 Vcpip1 Zscan25 Cspg4b Lratd1 Rassf3
Siah2 Golga7 Fam111a Plxnb3 Dnajc7 Vwc2 Smyd1 Smim20 Tmcc2 Or12j3 Pet117 Kat14 Ndufa8 Morn5 Slc37a2 Fem1c Eef1ece2 Eef1akmt4 Alg3 Glt8d2 Sspn Cdc25b Pigz Xbp1 Trabd
Nhlrc4 Nfkbil1 Atp6v1g2 Ptk7 Ssc5d Pkd1 Frmpd1 Arid5a Mical1 Sf3a3 Rab7 Krtap4-25 Steap3 Sh3glb1 Grb2 Ddah2 Bmf Ppp1r14b Snx8 Gm17455 Trim72 Lrrc8b C9orf72 Got2 Borcs6
AI467606 Morc4 Cavin2 Homer1 Erbb3 Tmem123 Prorp Sgcb Cep70 Nat9 Foxj3 Spata32 Rcan1 Slc38a12 Cbr3 Tpmt Kdm1b Spop Ncoa1 Fndc5 Trpm4 Hrc Dmxl1 Mpc2 Dcaf6
Orai1 Rhoj Gigyf2 Cyb5b Tbl2 Chrnb1 Arb2a Gck Ube2d1 Tmem131l 1110002E22Rik Krtap10-33 Cgrrf1 Ppfia4 Uchl5 Surf6 Ro60 Scamp2 Sync Gdpd1 Arhgef4 Tulp4 Fgd4 Ryr1 Antxr2
Armcx2 Cpsf6 Tspyl4 Mtus1 Pld1 Tlcd1 Cyrib Bmp8a Zfp708 Rnf11 Akna Zfp667 Sertad4 Chd7 Psmd3 Nme1 Prkaca Qtman Synrg Ppp1r10 Srsf4 E2f1 Prmt6 Esco1 Cygb
Myadml2 Dennd2b Mtnr1a Zfp119a Hk1 Helb Ampd3 Caap1 Lmln Cdc20b Krtap16-1 Fxr1 Tnip1 Triqk Adgre5 Vps13d Epor Ciroz Tmem87b Mob3c Myadm Pgm2l1 Stard13 Mymk Tbc1d1
Arhgef19 Prickle2 Cops6 Cmpk1 Llph Cfap58 Pmp22 Chuk St3gal1 Zfp959 Prss23 Myom3 Kmt2e Zc3h3 Vps33a Adcy7 Yrdc 1110065P20Rik Acta2 Tnfsf15 Hapstr1 Lmcd1 Cth Rpusd2 Jam2
Clic4 Taf3 Nhlrc2 Dclre1a Arhgap17 Rnf187 Capza1 Insig1 Fbn1 Kiz Hid1 Pierce2 Ccpg1 Znhit6 Krtap1-3 Srpk1 Fank1 Dhx32 Csrnp1 Tuba1b Zfp51 Kcnj11 Birc5 Rora Cyth1
Sema3d Tfap4 Miga2 Nrcam Cacna2d4 Ctif Rhno1 Foxm1 Iqcc Endod1 Pkig Pbx3 Fgf21 P2rx5 Prpf19 Myof Cpq Vgll3 Hnrnpdl Tspan33 Poli Mss51 Kcnh2 Map1a Prpf8
Yme1l1 Mastl Epb41l4a Tef Desi2 Prkar1b Dnaaf5 Ppp1r18 Fut1 Dbndd1 Zfp948 Id1 Cacna1g Prr5 Dyrk1b Mkrn3 Fmo1 Snx30 Krtap9-21 Chd3 Phf14 Coxfa4 Bcl2l11 Gnat2 Bst2
Fam110a Vac14 Shisa2 Mettl26 Rfxap Slc24a3 Pink1 Snx5 Mgme1 Magi1 Mertk Rb1 Akt2 Asah1 Krtap5-1 Dnajc14 2310011J03Rik Hsp90ab1 Samd4 Limd2 Hlcs Poll Dpcd Myl12b Krtap4-2
Lman2 Xpnpep2 Ptpn23 Matn2 Gphn Fpgs Ubap2 Ing3 Ehbp1 Mcm2 Mtmr4 Trim2 Exoc4 Ypel4 Unc45b Tmem9 Tmem109 Hs3st3b1 Megf8 Pkp4 Erich6 Lix1l R3hdm1 Hspb2 Cryab
Rcan2 Diaph2 Fbxo28 Sowahc Serbp1 Med9 Dnajc1 Trim62 Repin1 Slc39a3 Shisal1 Ift38 1700037C18Rik Tmppe Tnni2 Ube2d3 AW549877 Cpeb3 Hsf2 Pcif1 Dgat1 Rtn3 Txndc11 Hmgb1 Gpam
Zfat Lmod3 Fasn Slc29a1 Rhot1 Lrig2 Megf10 Yaf2 Lrrc73 Emc9 Sart3 Iscu Spg11 Calml4 Slc2a5 Cirbp H6pd Gpr20 Ak1 Chn2 Snai2 Agbl3 Wfs1 Adam8 Nectin2
Osbpl9 Herpud2 Sugp2 Armc6 Anxa4 Gsdmd Zranb3 Ovol3 Carhsp1 Mb Cast Rbm6 Nbas Hmgn1 Asb8 Ehbp1l1 Rbm20 Ube2v1 Capn7 Tspan18 Foxp1 Snai1 Hycc1 Sparc Mpp4
Elmod2 Gamt Ripor1 Ccdc148 Ilkap Apol9b Htra1 Chchd3 Nfil3 Zbed4 Armcx1 Tnpo1 Cebpb Rad51ap1 Ferry3 Sgsm3 Mapk7 Nudcd1 Eny2 Actrt3 Ptpn21 Pcolce Ablim1 Zbtb2 Krtap9-22
Itprid2 Zc3h12c Coro7 Ccdc25 Chd8 Tfeb Krtap9-1 Otoa Cln6 Eya3 Rbm24 Tango2 Gadd45b Ate1 Ankrd24 Cd2ap Arfip1 Fem1b Cacnb2 Qpct Synpo Rhbdd1 Rhbdl2 Mtres1 Tle4
Marchf5 Habp4 Elmo3 Ttc13 Arv1 Cdip1 Tcn2 Gphr Dstyk Osbpl3 Nceh1 Stx12 Arih2 Ypel3 Ctf1 Ammecr1l Arrdc1 Vma21 Stx8 Cfap52 Chchd1 Scg5 Cbx7 Htr2b Sertad2
Pde8a Mylpf Apol9a Ano7 Acsl1 Frmpd4 Arvcf 4930583I09Rik Cdc42se2 Pigm Wwtr1 Tmbim4 Stx7 Prox2 Snai3 Naa60 Thap1 Trub1 Syne3 Alpk3 Kmt2c Mtmr6 Dst Cbfa2t3 Krtap9-20
Milr1 Fcgr4 Tonsl Exoc3l Carns1 Zfp740 Wtap Usp20 Ube2h Map1s Fam171a2 5031439G07Rik Thrap3 Krtap5-4 Osbpl5 Mon2 Asb10 Smim7 Ap1b1 Lrrc17 Large1 Arhgdig Meis2 Prag1 Nefh
Dennd2a Lrch4 Shprh Top6bl Slc19a1 Mterf4 Rmc1 Fos Polr3g Mblac2 Ms4a10 Pld2 Ap1m1 Disp1 Cdc14a Mylk3 Supt5 Pop4 Mustn1 B4galt5 Syt17 Tmod1 Galk2 Gstp1 Mbd6
Nnt Sp2 Zhx3 Ndrg1 Kif13b Asb2 Ptbp1 Sppl3 Smarca5 Kpnb1 Mdm2 Trim25 Tlk1 Celf6 Xkr7 Tpm4 Tnfrsf11b 6430548M08Rik Klhl21 Krtap4-7 Cabp1 Atp10d Pde2a Mprip Pdlim3
Tbc1d8 Mob4 Prkag3 Zfp568 Ptn Twsg1 Dact3 Arsb Kcnip2 Myh3 Zfp280c Txndc9 Prkcb Gaa Zbtb1 Mctp1 Asb5 Chgb Hcfc2 Hjv Krtap10-20 Dpp3 Lmo2 Sh3bgrl3 Tm2d3
Dnase1l1 Got1 Psmd4 Cables1 Mindy1 Pcbp4 Angpt1 Cblb Rab18 Ypel5 Ak3 Eif4ebp1 Tnfaip3 Spryd4 Tgif1 Ubqln4 Lamtor2 Cacna1s Lima1 Dok7 Ppp1r12b Cep72 Sbk2 Gata3 Wwox
Tbc1d14 Tsku Dpp6 Serpina6 Gnai1 Atp9b Invs Erp44 Ube2g2 Tmem126b Slc45a3 Or10p22 Rsf1 Aamdc Camk2n2 Slc25a10 Tgif2 Ankhd1 Krtap5-20 Alcam Limk1 Krtap10-34 Zfp507 Rgs2 Prmt8
Erlin2 Actr3 Ckm Akap10 Tmem181a Pbrm1 Pdlim1 Schip1 Rbm39 Lsm2 Acsl4 Slc38a9 Arhgef37 Krtap10-31 Zfp119b Smarca4 Slc35e2 Rabl6 Pradc1 Cct7 Nbeal2 Klk11 Piezo1 Gm2a Becn1
Fkbp3 Minpp1 Tmem175 Gak Tmub1 Poglut3 Actc1 Tnc Trim54 Srxn1 Fyn Eif5b Asph Ppp1r3e Socs6 Mri1 Arsj Wdr18 Ercc1 Sult2b1 Krtap10-23 Mrfap1 Nkain4 Mfsd8 Glrx3
Atg16l2 Ddit4 Dnhd1 Trim39 Lnpep Map1lc3b Anapc4 Rimbp2 Nfix Brat1 Inka2 Krtap10-22 Fam221a Mid1 Gm527 A430033K04Rik Cdkl2 Pdgfb Mbd3 Bdnf Npas4 Sfr1 Fth1 Spata6 Ptpa
Crat Cdk5 Filip1 Pdia3 Catsper2 Or10p21 Gpx7 Naa25 Iqcb1 Eaf2 Adam10 Anxa5 1810062G17Rik Ier5l Krtap4-20 Pgpep1l Gsn Nr4a3 Runx1t1 Pkm Mybpc1 Hnmt Nabp1 Mro Tubb2b
